Organism: Homo sapiens
Source: ChEA3, ReMap ChIP-seq library
Content: genes near the strongest ChIP-seq peaks of the factor, merged over experiments

Putative targets (1452):
PCK1, CIRBP, MIDN, CIRBP-AS1, ATP5F1D, CBARP, FAM174C, MIR6787, SLC16A3, TNRC18, IRF2BP2, SLC34A3, RNF224, MIR483, WBP2, CYSRT1, TRIM47, GRB7, RNF208, MIEN1, IGF2-AS, TRIM41, MIR4638, MIR4728, HEXIM1,
TUBB4B, ASPSCR1, IGF2, NEAT1, HEXIM2, DIDO1, GID8, EFNA2, CLDN6, CLIC1, MSH5, MSH5-SAPCD1, TRIB3, THOC6, FKBP2, TNFRSF12A, HCFC1R1, H2AX, PPP1R14B, NRSN2, NRSN2-AS1, IER3-AS1, FLOT1, IER3, PGAP3,
CLDN9, CTDSP1, IGFBP1, COASY, LINC01273, CEBPB, C2CD2L, PLCB3, LINC01977, SOX12, SLC38A3, MIR3189, LAMA5, BORCS6, CEBPB-AS1, MIR26B, HMBS, TRIM7, VEGFB, MIR22HG, MLX, DUSP1, WDR81, EFNA1, RN7SL353P,
IRF2BP1, ARID3A, SHC1, CKS1B, CIMIP2A, DDAH2, SEPTIN1, TMEM107, VAMP2, ELP5, KDM6B, SLC17A9, PER1, MIR4258, CCDC57, ABCB6, CTDNEP1, ID1, GABARAP, CTSB, NOTUM, ABALON, SNORD118, ZNF48, MIR3193,
UNC13D, SLC50A1, TMUB1, CBX4, AGAP3, AURKB, FASTK, PHF23, APOC1, MIR22, EIF4A1, DNAJC4, KISS1R, RNPEPL1, SNORA48, H2AC4, TUBB, ANKMY1, GDF15, H3C2, BCL2L1, HSD17B1, DEPP1, RBCK1, ATG9A,
ANKZF1, SNORD10, LRRC45, PFN1, RNU6-450P, H2BC3, ERBB2, TAPBP, STPG3, H3C3, APOE, TMEM88, ENO3, RNA5SP440, CSNK1D, CISD3, ZNHIT2, MRPL49, FAU, SNORA67, TUT1, MDC1, DPAGT1, PYGO2, CENPX,
MYL11, RNU6-850P, MIR21, IER2, SPAG7, STX10, TM7SF2, CD68, TBC1D10B, FASN, RGL2, SLC2A4, LINC00324, PNPLA2, SNORD96A, RTKN, FLAD1, CLDN7, PLCD3, NDOR1, TMEM203, HLA-DMA, NOL3, RNU6-384P, ZFP36L1,
INO80B, INO80B-WBP1, BRD2, CYB5D1, EIF5A, ZBTB22, STPG3-AS1, MOGS, SNORD95, GNAI2, WBP1, GAMT, R3HDM4, H4C2, ACBD4, TLCD2, DPM3, DAZAP1, DVL2, MIR6864, MIR5787, RHOF, TRPT1, MIR6865, SNORA52,
MIR612, LRRC25, TPRN, LINC01089, ZNF771, SERPINF2, MIR6883, SENP3-EIF4A1, NUDT22, GPS2, NELFB, SETD1B, SAPCD1, CRACR2B, PIDD1, RPLP2, MTA2, MIR6751, SENP3, HSP90AB1, MPDU1, MIR4726, RNASE4, ANG, GSE1,
LINC00184, YBX2, SEPTIN9, ZNF512B, EEF1G, PCGF2, MLLT6, TGIF2-RAB5IF, ZNF213-AS1, LSM4, MRPL53, SAPCD1-AS1, HSF4, CD7, BICDL2, SYVN1, UBC, S100P, DUSP28, H1-2, MIR6834, PLEKHG2, SPIRE2, TGIF2, MKNK2,
DLGAP4-AS1, HM13-AS1, MIR6791, MIR4530, MIR5188, LINC01962, PIM1, WDR46, CD151, CDK5, MATCAP1, LINC02481, GPR108, KHK, PFDN6, LINC01970, TRIP10, ESYT1, ZC3H10, PSD, RARA-AS1, FRMD8, MIR194-2HG, MIR4734, C3,
LZTS2, ERCC1, CTCFL, SLC25A11, RPL41, CBX8, MLLT10, RACK1, GREP1, SLC4A2, MIR194-2, MIR192, RNF167, FBXL15, RPS21, MYPOP, FANCA, GPR137, MIR3188, ZFP36L2, TTC31, TNFSF13, DAXX, FOSB, CCDC142,
PRDX2, ZFP36, MIR6873, BBC3, EMILIN1, JUND, SKIDA1, PSMC3IP, EHD1, P4HB, ZNF367, TCEA2, SOX18, ARHGDIA, RN7SL473P, SCO2, GNAT1, MNT, RN7SL600P, TRADD, ERF, MIR6750, LINC01126, STK16, GLB1L,
TPGS1, PIM3, PSMB3, TYMP, PDXP, RNASEH2A, CRTC2, FBXL8, CAPN10-DT, CAPN10, RAC3, TLCD1, H4C1, OST4, ADAMTSL4-AS1, LY6G6C, GPT, ZNF213, NEK8, TBC1D14, MIR6737, LENEP, TOMM40, PTPRN2, SLC25A45,
SERPINE1, AXIN2, VPS11, DHRS3, FOXA2, PBXIP1, APOA2, LINC00261, CCDC9, PCBP1, KLF9, MIR4647, MIR324, NR1D1, LINC01022, PPM1N, NAGLU, JUNB, INTS11, CPTP, MRPL43, APOC3, FCER1G, GPRC5C, TWNK,
MIR6821, SNORD4B, MIR5707, NHERF1, SNORD42A, MIR3615, DUSP6, MIR6749, SECTM1, MIR6747, PTMA, AJUBA, SLC33A2, TAS1R3, SNORD4A, TNFRSF1A, H3C1, ZMIZ1, TMEM72-AS1, MADCAM1, CIMAP1B, MCL1, CREB3L4, SAMD10, LBX2-AS1,
TRIM28, DLG4, MALAT1, SOX15, FIBP, CCDC85B, UCKL1, BAZ2A, MIR3190, RN7SL525P, RASSF4, LBX2, ANGPTL4, RN7SL391P, MRFAP1L1, SLC39A1, CDC42EP1, MGAT4B, ZMIZ1-AS1, APOA4, HNF4A-AS1, ISG15, VIL1, SQSTM1, COX6B1,
ZCCHC3, TOMM40L, MIR6808, ZMYND8, SNORD42B, HES4, TRIM65, TRIR, AHSG, DENND4B, GET3, PRPF6, P3H4, MIR1244-1, MSL1, ADAMTS4, FKBP10, MIR6088, MAFK, RN7SL513P, SLC35B2, PGPEP1, RTN2, RPL23A, ETV2,
HCG20, CUEDC2, CDC34, CCDC106, PRPSAP1, SNORD59A, RNU6-866P, SLC11A1, LYPLA2, KLF6, HLF, FOXA3, ATP5F1B, PNMT, BCL6, MIR6727, SPRED2, ZBTB45, NDUFS2, MIR6807, H2AC7, NEURL4, H2BC7, EXOC3L1, PEDS1,
GSK3A, RAB34, C6orf47, DVL1, ROCK2, H3C4, PEDS1-UBE2V1, PA2G4, MMD, MAP1LC3B, ROM1, TNPO2, BHLHE40-AS1, MRGBP, PCBP1-AS1, NDUFS7, ATF4, PCGF1, PTTG1IP, SLC38A2, ACAP3, BHLHE40, MIR5187, BLOC1S4, SCYL1,
PUSL1, MPIG6B, SCD, SYMPK, ZFAND2B, C6orf47-AS1, ZNF581, SIN3A, ZNF580, SKI, VWA7, CSNK2B, MIR5684, NR0B2, POLR2L, EPHA2, TOB1, MYADML2, CARHSP1, APOA1-AS, CHMP2A, ACADVL, EML3, MIR4257, IQCN,
TSPAN4, ZBTB7B, SETD1A, MIR210, RN7SL385P, CTSW, H4C5, ETFB, MIR210HG, SLC25A22, NOXO1, GFER, LMNTD2, EPOP, UCKL1-AS1, RASSF7, GPANK1, ZNF784, CD2BP2, H1-1, PSMA7, SH3BP1, SS18L1, DCXR, MIR4692,
B3GALT4, TOB1-AS1, CIC, PKMYT1, PSENEN, ZNF865, U2AF1L4, FBXO31, SNORA80C, VASP, TBL3, SPATA2L, UBE2M, ATG2A, TTYH3, RAVER1, MZF1-AS1, HDAC5, IGFLR1, PANO1, LIN37, OGFR, PPP2R5B, E2F4, TUBA4B,
DDA1, ABHD8, AGBL5-IT1, HYOU1, LINC02139, PITHD1, HNRNPF, ARAP1, RNF151, SNORA78, ELOA-AS1, VAV2, SNHG9, OGFR-AS1, MIR608, RPS2, GJD3, IGF2BP1, MMP25, MIR3646, ZNF598, STARD10, MDC1-AS1, FOSL1, NPW,
PSMB6, IFI35, MIR4754, GALE, HMGN4, SLC25A25-AS1, MIR1915HG, RPS5, LTBR, RPL27, ABTB2, JMJD6, METTL23, CLDND2, MIR146B, WDR74, RNU2-2, FIZ1, JUP, RNU6-287P, GLTPD2, NAT9, TMEM198, ASIC3, CHPF,
AMBP, SDC4, SLC38A12, RNU6-927P, CHKA, PPP1R16A, MIR1229, BAG6, GZMM, SYNGR3, SNORA64, ANKRD23, ANKRD39, PYCR1, APOA1, PLEKHH3, MIR1915, LSM14B, APOM, ZNF524, ADAMTSL4, LAMA5-AS1, SNORA10, SPHK1, TRIM8,
FOXH1, TCAP, FGFR3, GPT2, RRBP1, C20orf96, CARD10, ANAPC11, RPS19BP1, DHCR24, ALYREF, HES1, TMA7, HINFP, CCDC51, ZNF837, MIR4999, TPX2, RNU2-23P, EFEMP2, TPI1, CYC1, MXRA7, ORAI3, LINC02482,
TLX2, SCNN1A, VEGFA, FITM1, PSME1, OAZ1, ZNF775, JSRP1, LY6G6D, SLC12A4, NRL, H4C4, RNF181, AOC3, SNORD48, SNHG32, PROCA1, VMO1, RAB11B, JTB, RN7SL219P, LINC01770, VWA1, ID3, RPS16,
LRRC23, DCAF11, RNF225, LGALS1, EXOC3L4, ATRIP, VAMP5, SUPT5H, WDR54, MRPS18B, NDUFB10, H2BC4, H2AC6, NCAPH2, THAP11, VPS52, PPP1R10, RPS18, C2orf81, GP1BA, VARS1, SLC16A5, HS1BP3-IT1, SPAG9, SHLD2,
ZNF503, RAB11B-AS1, EMC9, SETD5, SEMA4G, FOXO3, LSM2, SNORD52, HSPA1B, SNORD3J, AHNAK, LMF2, RABL6, RHBDF2, SNRPD3, ZNF503-AS2, ALAD, LINC00336, PLD2, LY6G6E, PKLR, USP39, CNTNAP1, GLUD1, H6PD,
MIF4GD, LRP11, PPFIA3, GUCD1, TBC1D22A, DUS1L, SAE1, LY6G5B, TMEM150A, MRPL28, BEST2, C19orf73, THUMPD3-AS1, RPL3L, H3C10, YY1, USP3, MILIP, RNU6-131P, ZC3H4, LINC02560, TRNP1, TRIM56, MAFG, B3GNT9,
EGLN3-AS1, ATAT1, KAZALD1, U2AF2, CLK2, CCDC183-AS1, PTGES2, USP7, SFXN3, NCOA4, PDZD7, NKG7, HSPB6, PTGES2-DT, PROSER3, SLC29A1, C6orf136, MIR7703, ZNF584, PHRF1, HCN3, FTL, H2AC13, TECR, CCDC183,
TTC6, VPS9D1-AS1, H2BC13, ZNF646, ZNF668, H2BC8, ANXA9, RNA5SP448, TRAF4, FOXA1, INS-IGF2, RNU6-2, RNU7-1, TMEM259, IL17RC, H2AC8, PTPN6, BSG, VKORC1, NFKBIE, RNU2-4P, MIR639, INHBE, DNAJB1, WEE1,
ICAM3, INS, MIR3132, MAF1, ACAP1, POP7, CCR10, PNPO, RECQL4, BMF-AS1, H2AC14, C12orf57, AKT1, HSPA1A, RAB1B, HSPA1L, SP2-AS1, MIR4651, H2BC14, RN7SL121P, STX5, TNFSF12-TNFSF13, SNORD22, LRRC14, TM4SF5,
FDPS, LINC00910, HM13, CNN2, BCL2L2-PABPN1, NUTF2, PLXNB1, RNF31, SNORD30, MIR3175, FOXQ1, SIVA1, TNFSF12, GPATCH3, RNU6-882P, ZNF7, NPB, FOXF2-DT, PABPN1, SLC7A6, POLR2G, CHD2, INAFM1, PLEKHG6, NRM,
KIFC2, LINC00671, NUDC, ZFTRAF1, RNY4P36, ZFAND2A, MXRA8, SNORD28, SEMA4C, TAF6L, LTC4S, OLMALINC, SLCO4A1, PPP1R18, TMEM141, IL40, GPAA1, AOC2, PSME2, FAAP20, SNORD27, GTF2I, JUN, SERPINA1, SSBP4,
GAPDH, SNORD26, JUN-DT, JARID2, PRSS53, BCKDK, LASP1, HS3ST3B1, SNORD25, CENPT, AGT, ATP6V0B, TMEM278, WDR90, SNHG1, MIR6726, DYNC1H1, ZC3H3, JARID2-AS1, PPP1R3E, SLC3A2, TRIB1, SNORD83B, ZNF517, APOC4,
APOC4-APOC2, DPEP3, BMF, ZNF516, SLC25A19, RPL8, REPIN1, NFKB2, PTPRH, MIR484, NDE1, SYS1, MARF1, SNORD83A, RNU6-9, RN7SKP175, DOT1L, IL11RA, RGP1, CNIH2, GBA2, ASB13, HYAL2, MFSD11, AP3D1,
PLXND1, ZNF516-DT, TMC6, TMC8, C20orf204, FARP1, TUSC2, MIR6850, IL17RE, PRCD, ANO8, DPH2, MED16, GTPBP3, B4GALT2, CDKN1B, RBM42, ZBTB42, CIMAP1D, MIR6847, MCRIP2, SYS1-DBNDD2, BECN1, RAB5IF, LTO1,
MIR636, SHB, METTL26, DCTPP1, PRM1, CERK, SREBF1, CERS2, PRR15L, STC2, SNX33, ELOVL1, MIR6734, MRPS23, CDC42EP4, GALT, BAK1, SMAD3, MYL12A, H4C11, PHPT1, IRF2BPL, SERTAD1, SIGMAR1, TRIM27,
SLC26A1, ABHD14A-ACY1, ZBTB7A, G6PC1, PHF13, SLC43A2, B4GALT3, RANBP3, SNORD41, MINDY1, TRIM29, ACTMAP, PRM2, PCBP4, PRUNE1, LIME1, MSMP, SNRPA, IMP3, LINC01132, PDE4C, YIF1A, IFFO1, EXOSC4, PDF,
AXIN1, SSTR5-AS1, SSTR5, SRSF2, LRP1, ATG16L2, SLC25A30, VDAC1, RPL13A, SNORD43, DUS2, C1orf35, MRPL55, CDC20, ANKRD65, SIRT7, PAGR1, NECTIN2, AGBL5-AS1, LINC01556, MSRB1, ASIC4, SLC25A30-AS1, MAMDC4, NEU1,
FDX2, AMDHD1, PRM3, PPP1R13L, STUB1, WDR97, KLHL21, MYMX, RN7SL470P, CDK3, POLR1G, ACY1, C9orf43, RFFL, CCDC38, OSGIN1, ABHD14B, PROC, LIN7B, PGAM1, RRP12, HROB, CMIP, LY6G6F, GSN-AS1,
SERTAD3, NABP2, SLC2A4RG, ANKRD13B, CHCHD10, SLC35D2, SNORD36C, MMP11, RNF41, MIEF1, ABHD14A, SNORD36A, LGALS2, SNORD32A, SNORD36B, RHOT2, CAMK2N1, CFL1, SHARPIN, HOMEZ, ATXN7L3, GLI1, SNORD24, TBC1D17, IDUA,
EPO, TNP2, RHBDL1, ING1, DGKQ, CARS2, RAD23A, TBX6, B3GAT3, FERMT3, RPL7A, TMEM151A, SURF2, MED22, POLE3, SNORD33, TMEM86B, SURF1, ZNF205, NANOS2, CRIM1, ZNF276, CEND1, TACC3, WDR1,
HES7, TMEM129, RPL3, BAX, ZBTB3, SNORD34, SERPINF1, NQO2, AJM1, LINC01011, RASSF1-AS1, NR2F1, BCL2L2, FLT3LG, SNORD35A, ARMC7, MPND, FUOM, SRXN1, EEIG1, UPK1A, PLA2G15, TFAP4, HSD3B7, PRRT2,
RUNDC1, MIR6804, PTGES3L-AARSD1, ZKSCAN1, VPS9D1, ALB, STAP2, RAB13, PTOV1-AS2, EPAS1, ADSS1, SLC39A5, RNU6-1137P, PTGES3L, RFNG, MVP, MGRN1, SEC14L5, FRAS1, XBP1, RNA5SP155, STAT6, SLC37A4, CAMTA2, PCYT2,
DDIT4-AS1, STK40, TOX3, PFAS, C2orf68, H4C3, PNKP, AGRN, RANGAP1, YPEL3, SLC25A33, H1-6, JMJD8, NR2F1-AS1, CTC1, SYNJ2, AKT1S1, SOCS3, TOB2, ACOX1, CITED2, TEN1-CDK3, TEN1, ABHD16A, GPS1,
ZNF629, SYNJ2-IT1, GIT1, EDF1, TGFB1, MYADM, MED29, KLC2, CTDSPL, HYAL1, APOLD1, MIR4749, ITGB2-AS1, MARCKSL1, NAA40, ODC1, COL9A3, BANF2, SMIM1, GSDMD, ITIH3, PAF1, ZNF22, PLIN3, ITGA9-AS1,
MVD, GADD45GIP1, SNAI3-AS1, COG1, PPP2R1B, PERM1, LZTS3, TRIM52, MIR4783, H4C12, NHERF2, APOC2, MIR4321, TRIM52-AS1, ACP2, TEDC1, ZNF34, PLEC, ELMO3, DDIT4, TMEM179B, PPP1R35, WDR18, PTOV1-AS1, PXDC1,
TSSK3, PSME3, ERBB3, C22orf15, NR1H3, MIR6802, MIR3620, MRPL20, PCM1, USP21, PPOX, LINC02453, MRPL38, SCAMP3, SYNGR2, GRIN3B, TMPO, CCDC24, MAZ, MIR6781, PTOV1, CRELD1, MIR6757, HCG25, DQX1,
ORMDL3, SNX27, RNU5E-1, MAST1, MIR6515, TMEM91, AMH, PCIF1, NTMT1, ZNF22-AS1, HDHD3, WFIKKN1, TMBIM1, DUSP9, PGS1, FBXL19-AS1, FBXL19, VAT1, SNORA80B, RN7SL657P, RN7SL236P, LINC00880, UBALD1, MZF1, RNU5E-4P,
PDLIM2, WDR24, POR, TMEM51, TMEM51-AS1, LRRC56, HRC, RNU6-930P, BAD, TMPO-AS1, GALK1, RND2, NOL12, MYL6B, SLC39A14, RN7SL850P, BCL2L11, ZNF692, HRAS, MIR4646, MIR6803, SLURP1, RPS11, MIR4309, NEURL2,
PIK3R2, LINC02166, CRIP1, SOWAHC, FGL1, CALR, THEM6, DYNLT4, SAP25, PLTP, SEPTIN10, TMEM151B, MGAT2, PLK3, SNUPN, RN7SL215P, H3C6, RPL36AL, KLHDC7B, NOL4L-DT, RNU4-1, MHENCR, ADM, HFE, CTSA,
HYAL3, NAA80, GABARAPL2, MIR4292, ALDH4A1, CDC25B, BTBD19, CENPB, GMEB2, MIR6748, EEF2K, TASOR2, BCAM, CHDH, KMT2B, TONSL, ARL4D, SRC, ASXL2, USP5, LINC02288, RNU4-2, RASSF1, SESN2, CDCA3,
SLC27A5, KDF1, LRRC3C, LGALS8, RPS15, IL17RB, ATP6V0C, KAT8, IER5L, UQCRH, ZMYND10-AS1, SLBP, LRRC41, GREB1, SH2B2, TRIM71, SOCS1, GGA3, NINJ1, RTBDN, FBXL16, MUS81, RCOR2, C9orf50, PPP4C,
UGP2, ACTG1, TMEM253, ZSWIM8, MRPS18A, AMPD3, RPL23, TMEM223, PGAP6, SPSB2, RN7SL752P, GPX4, OAF, TKFC, SNORD35B, SPEF1, TMEM63B, ASXL1, FLYWCH2, HTRA2, APOA5, MIR6514, PPL, PLEKHB2, ARID3C,
UPK1A-AS1, ABCA1, TMUB2, SPRYD3, BTBD2, ABCA7, LBHD2, TNS2, RN7SL395P, ASB16-AS1, LTBP3, CHCHD1, NAIF1, SLC25A25, RNU6-118P, FBXW9, DHX16, AMDHD2, NOP2, RN7SL346P, RN7SL105P, TOR4A, DLGAP1-AS1, MRPS7, SDC2,
SIRT4, MIR4738

Transcription factor: HBP1 (HMG-box transcription factor 1)
